Organism: Mus musculus
Source: MSigDB 2026.2.Mm, GO cellular component

Members (15):
- H2-M3 (histocompatibility 2, M region locus 3)
- H2-T23 (histocompatibility 2, T region locus 23)
- H2-Q7 (histocompatibility 2, Q region locus 7)
- H2-K1 (histocompatibility 2, K1, K region)
- H2-Q10 (histocompatibility 2, Q region locus 10)
- H2-M10.1 (histocompatibility 2, M region locus 10.1)
- H2-Q4 (histocompatibility 2, Q region locus 4)
- H2-Q2 (histocompatibility 2, Q region locus 2)
- B2m (beta-2 microglobulin)
- H2-Q6 (histocompatibility 2, Q region locus 6)
- H2-M10.2 (histocompatibility 2, M region locus 10.2)
- H2-Q1 (histocompatibility 2, Q region locus 1)
- H2-M10.4 (histocompatibility 2, M region locus 10.4)
- H2-D1 (histocompatibility 2, D region locus 1)
- H2-M2 (histocompatibility 2, M region locus 2)

Set: GOCC_MHC_CLASS_IB_PROTEIN_COMPLEX
MHC class Ib protein complex
Exact source: GO:0032398
